MSANTD1 (Myb/SANT DNA binding domain containing 1)
Homo sapiens, ChEA3 tissue library, colon

Content: genes co-expressed with the factor in samples of this tissue

Co-expressed genes (300):
DMC1, POLN, FBXW10, ZNF674, MYCBPAP, DNAH2, NWD1, CYP1A2, ZBTB8B, CORIN, ZNF431, UQCRHL, LRRC36, SLC36A2, FAM227A, CFAP92, CFAP74, GSTT4, RP11-483G21.3, ZNF829, CACNA1A, MTO1, PKD1L2, PLEKHD1, C12orf60,
CCDC38, ZNF430, SLC19A4P, TRIM73, RP11-169L17.3, RP11-77H9.1, SPATA31C1, NME7, WTIP, SAG, TRIM72, SSTR2, CA5B, FAM221B, TSPAN10, ZNF157, RGR, KIAA2012, CACNG8, CATSPERG, GRK4, P2RX5-TAX1BP3, MLANA, CDH18, LAMB4,
SCD5, ZNF26, MYO15A, RP11-307A17.2, CCDC122, MOBP, CFAP251, RHD, CCDC30, AC110926.4, PDCD6IPP2, CNR2, DNTTIP2, SHISA9, TTC7B, RP5-1000K24.2, RP11-586D19.1, RSKR, ST8SIA5, ZNF382, SLC35E3, C2orf92, INTU, WHAMMP3, PPP5D1P,
CTD-3105H18.14, VWA5B1, CRPPA, ANKRD45, CEACAM22P, MTHFD2P1, ZNF8, ZNF527, FBXO24, MYLK3, NANOG, TCTN1, CTC-281F24.3, SLC7A14, DENND2C, ZNF333, ZBTB8A, RP1-34L19.1, CCDC144A, CFAP97D1, CYB5R5, CCL16, KLRD1, RIPPLY3, HYPK,
NPFFR1, ZNF774, BSND, ACBD7, RP11-231P20.2, ADAM32, ZPBP2, CTD-2521M24.4, FAM228B, ATP1B4, SLC36A3, KIF6, PGBD4, CHRNA7, FAM153CP, HTN1, ZNF766, CYP4F8, SVOP, AP1M1, ZNF268, RP11-624J6.2, CFAP221, LCTL, FBXW12,
HNRNPA1P54, NIFKP4, RP11-58E21.1, ZKSCAN3, ZNF426, KCNG4, MCF2L2, RP5-961K14.2, AP4S1, FAM186A, WDPCP, AC005176.2, TERB1, ZNF891, TCF23, ZNF557, BEND2, BP-21201H5.1, KIR3DX1, ABCB5, AL354828.1, TNR, KCNJ14, TMEM192, FAM74A4,
KYNU, ZSCAN30, RILPL1, CA6, ZNF562, ZNF445, ZNF713, DNAH11, CYP3A43, ASB3, AP006285.1, AP006285.2, GTF2IP11, ZNF726, DRC8, C2orf81, OR7D2, RPS6KA5, TMEM213, CYP46A1, ADGRD2, PNPLA1, AS3MT, ZNF383, RP11-820K3.3,
SLC5A5, AC074141.3, RNFT2, GALR1, RILPL2, CCDC27, PDE12, TPTE2P2, ODAPH, WBP2NL, WDR31, ZNF554, ATXN3, SLC27A5, GTF2IP7, SEC14L6, PLA2G2C, AP003068.18, TRPM3, NOX5, CLN5, USP8, FGF13, TMEM78, HAP1,
HELB, PLA2G4D, ZNF225, SLC4A8, ZNF850, PXMP4, SFXN2, MORN3, WHAMMP2, NKAP, AC008132.13, CSMD3, NRDE2, SLC1A6, FTO, BCO2, RBM22P2, ZNF385C, MTRFR, NPAP1, CA5A, FAM241A, KCNB1, TMPRSS11B, C5AR2,
CFAP69, MED17, HSP90AB7P, RP5-859M6.1, SCART1, WDR97, ZFP42, TOGARAM2, CTB-167G5.6, ZNF660, SCRG1, AMY1A, YWHAQP5, RP11-354K4.1, SLC26A8, CRX, ZNF670-ZNF695, FAM47E, DNAJB7, ARL10, SHOX, ZNF101, GRM6, ZNF788P, MYOZ3,
ATP8B3, RAD51D, CCNB3P1, CHST12, RNF222, POU5F2, XRCC2, ZYG11A, RP11-111M22.2, CTD-2554C21.2, RD3, DNAL1, ARSG, TPH2, LDHAL6CP, EIF3EP2, TMC2, LYRM4, FAM221A, RP11-310N16.1, ZNF793, EFCAB12, ZNHIT3, PAAF1, PCDHA4,
SLFN12L, CFAP107, CYP27C1, EFCAB10, DNAAF1, STRC, ICA1L, PRND, LRRC57, TRIM41, AC074019.2, PPM1K, AC009060.1, SLC4A5, KCNA7, PABPC1P11, FRK, ZNF667, PCDHGA8, ZNF546, HINFP, DRAXIN, SIGLEC15, MDS2, ABCA13
